ZNF558 (zinc finger protein 558)
Homo sapiens, ChEA3 tissue library, lymphatic

Content: genes co-expressed with the factor in samples of this tissue

Co-expressed genes (300):
WDR59 AMY2B ALG13 IRAK4 ZMYM6 FNBP4 ZNF83 UNK PHF11 OFD1 OGA CEP95 CCDC66 CLEC2D SH3YL1 KLHL32 CD84 CEP120 CCT6A2P ZNF266 LUC7L ZBED5 CLK1 FAM193B MARCHF9
PHF1 ZBTB25 GSDMB AHSA2P EPM2AIP1 TRAV5 ZNF548 NKTR ZC3H7A EVI2A ANKK1 EIF2B5 ERCC5 CTC-493P15.2 POLG2 VCPKMT BRD7 GPCPD1 BTG1 RBM6 SLFN14 CAPS LUC7L3 MTERF4 ZNF655
SYNGAP1 BBIP1 GOLGA2P5 SF3B1 ZRSR2 TMEM167B ZNF721 SETDB2 PCNX2 PAXBP1 RRN3P1 THOC1 STIM2 KRR1P1 ZMAT1 YTHDC1 INTS6L MYSM1 TRAV12-2 MPPE1 RPAIN MALT1 TMEM42 MTRF1 PRPF38B
NAA16 TRAV4 SFI1 ZNF681 TRAV8-6 MSL3 VILL IFT80 PPP4R3A PCMTD2 CCT6A3P SRSF6 PHF10 ANKRD13D GCNA TRIM39 NGLY1 REV1 WDR91 RP11-437B10.1 TRIM52 RNF44 PNISR CENATAC CWC25
RSRP1 UVSSA BRDT CDKN1B FBXW4 HAUS3 ZBTB40 KCNAB3 STK17A CBX3P2 GDPD3 PPP2R5C ZNF24 CLK4 FAM111A TRAV13-2 ARGLU1 HNRNPDL NLRP1 GOLGA6L9 STX16 SLC5A5 TRAF1 STX16-NPEPL1 AKAP17A
RXRB CXCR4 NDUFAF6 PNN TATDN3 ZNF37BP PDE7A SENP6 PRPF39 CREBZF CGGBP1 RNPC3 MTX3 SLC14A1 SYNRG OGT CRYGS ZNF224 GALNT8 WIPF1 AC074141.3 RBM39 ZFC3H1 TMEM86B SLC35E2B
TMEM116 CCDC57 RNF222 DHX36 PLA2G6 RP11-564A8.8 SIDT1 TRBV23-1 ASB14 CYTH1 ANGEL2 TTC14 RP11-488L18.4 DYNLT2 CARF ZNF700 ZNF789 NPHP3 CBFA2T2 RASA4CP LRRC39 TRAV26-1 CHKB-CPT1B ADPGK DPEP2
HSF5 KCTD18 CNOT6L MARK3 SRSF7 SUPT7L SP140L HINFP HPS4 TIA1 MED26 MSL2 ZIK1 RP11-327P2.7 ZNF419 HNRNPH1 BTN3A1 ETS1 DMTF1 ERMN TUBGCP6 RP11-641C17.2 TRMT10B BICRAL TNK1
MRNIP RP11-732A19.1 TRAPPC14 NFKBID CAPRIN2 RASGRP1 SECISBP2 PABIR2 SIRT1 RBM25 BICDL1 CCNT2 MAGEE1 ZNF862 ARHGEF1 TRIM66 RP11-213G2.3 RFXAP USP16 ATXN7 CSGALNACT2 AL592183.1 RASAL3 FCHSD1 RABL2B
SAP25 PNPLA1 TAGAP ERMARD LY6G5B RP11-686D22.10 SMAP2 JADE1 KDM7A DENND1C OTUD3 ANKLE2 VHL JMJD7-PLA2G4B GPRASP1 DYRK1A NPAP1 ATP8A1 EMB DDB2 TAF4B AMD1P4 FMO4 ACSF3 U2AF1L4
TSPYL2 PPWD1 ARRDC5 CASP8 ANKHD1 AGER PSME3IP1 APPL2 IL24 SETD1A CH507-9B2.9 NSUN5P1 CHKB TSLIG3C CDK5RAP3 ACRBP CYP2R1 TLK1 HEATR9 CNBD2 PJVK PIK3IP1 SIRT7 ANO9 TENT4B
ZC3H8 RINL ABC7-42418200C9.1 ZNF740 SAXO4 PTPN2 RSRC2 DCST2 TRABD2A CARS2 PRP4K SH2D6 PAIP1P1 FNBP1P1 AP1S3 RPL7AP10 TUBE1 ZNF439 AP003068.18 RNF19A CARMIL2 PGGHG FBXO33 POGZ CATSPERG
